Organism: Mus musculus
Source: miEAA, miRWalk GO mature

microRNAs (6):
mmu-miR-324-5p, mmu-miR-425-5p, mmu-miR-466h-5p, mmu-miR-17-5p, mmu-miR-125b-5p, mmu-miR-326-3p

microRNA set: GO0021938 smoothened signaling pathway involved in regulation of cerebellar granule cell precursor cell proliferation
